# TSC22D1 (TSC22 domain family member 1)

Organism: Homo sapiens
Source: ChEA3 tissue library, heart
Content: genes co-expressed with the factor in samples of this tissue

Co-expressed genes (300):
CASP9, RXRG, NFYB, TAFA4, TPI1, STX16-NPEPL1, PRRT1, ATP6V1G2, UBE2L6, FAM162A, ALDOA, SC5D, ODAM, MIMS2, MYH6, NPFFR2, LPCAT4, MAGEF1, UNCX, BNIP3, ARPC1A, RSPO3, PTH1R, RTN4RL1, DPH1,
SYNGR1, ATP1A1, DCST2, PGK1, BEX4, PDK1, AC024937.6, REEP6, REM2, TLE6, GABBR1, GPI, DPCD, ZFP36L1, SMTNL2, RIMBP2, EMC10, PSAPL1, ALKBH5, HK1, LRRN3, UBQLN2, ATP1B2, B4GAT1, TMEM121B,
FBXO44, PARS2, TGFB2, INSIG2, MAPRE3, GSTA4, CREM, SIRAL2, MASP1, OVGP1, KAT2A, MAN1C1, TSPAN15, MED29, SAMD10, NIT1, EID2, ENTREP1, SRP68, HNRNPH2, NUDT4, TAF7, ADRA2B, AAMP, AKAP8L,
RP11-428P16.2, AKAP3, APBB1, UBE2E2, PAIP1, ABHD14A-ACY1, ANKZF1, CDK9, RNF5, HK2, CNNM1, CGB7, SCRN2, CFAP96, ABCA7, KLHDC3, EXTL3, ZKSCAN8P1, PABPN1, LYZL4, GRSF1, SUPT5H, DOK4, ARF1, SLC26A11,
COQ8B, HMGN3, PI4KAP1, PREP, IL17D, RP11-216L13.17, HDHD2, PSMA1, ERI3, LDHA, SCMH1, MRPL32, NT5C3B, GFY, SF1, RHBDD2, VCAM1, COL22A1, GATA4, SORCS3, ARHGEF4, NTF4, VWDE, SREBF2, NPTN,
ATP5F1B, RAB5B, TMEM14C, PGAM1, ZER1, FRAT1, PEX19, LBH, PJVK, PNMA3, KLHL14, DACT1, TUBG2, CIAPIN1, KIAA0319, GGA2, CCR10, DNAJB9, ICAM4, TMEM161A, COL11A2, ARGLU1, AHSA2P, SUGP2, SGPP2,
CACNG6, NPRL2, AHCYL2, RALYL, MADD, PRDX2, GALT, HPSE2, FHIP1B, PLD3, ANXA6, WDR6, LAPTM4A, EPB41L1, HSDL1, TOMM34, PRRT4, GOLGA8A, MTCH1, TRAPPC6A, TRMU, GNG5, EIF4H, TMEM63B, ORMDL1,
PFKP, WASL, PPP2R5D, KCNIP4, EPHA8, CPS1, MDH2, SKP1, CD164, PITX3, ANKRD16, ZBTB22, PDXP, NRSN2, NKIRAS2, NDFIP1, TMEM221, EPHB3, BEX2, ZNF783, HID1, TMED10, ZFAND6, SEC24C, GPX5,
USH1G, MRPL49, VMA22, HDGF, GDF1, NAXD, EFL1, SPPL3, GIPR, WNT2, AMACR, NATD1, ANO7L1, AKR7A2, RRAGB, GORASP1, TSPAN13, DHRS13, NKPD1, MMAB, TDP2, ACSF2, STX16, ANKMY2, TFG,
KCNC3, YPEL2, ARLN, PCSK4, CD46, UBE2G2, SORCS1, KCNN1, HABP4, COASY, SMARCD3, CSNK1D, MORF4L2, KLHDC2, CIAO2A, EXOC7, ATXN7L2, ZFTRAF1, SFXN1, MROH6, BBS1, MAGED2, HDHD5, CAP2, RASSF5,
GGT7, INPPL1, ALDH4A1, AGAP3, MKRN2, FUT5, MBD1, CNPY1, SH3GLB2, RGL2, UROS, ADAMTS13, RHOBTB3, NAA40, KCTD6, FBXO7, MOAP1, DCAF11, EFHD2, KIFC2, METTL23, DXO, ATAD1, PAQR6, TAF6,
TSPYL4, BMP2, NISCH, POLG2, DKKL1, RSPH14, ACP6, PPFIA4, PRPH2, CRELD1, TBX2, CRLS1, MIF, BAZ2A, ABCA2, APBB3, POFUT4, REPIN1, ELAC2, AKAP17A, LRRC41, CDH2, SAXO4, B4GALT3, TMEM120B
